Organism: Homo sapiens
Source: Harmonizome dataset GeneRIF Biological Term Annotations
Set type: biological term
Association: gene-biological term associations from literature-supported statements describing functions of genes
Measurement: association by literature curation

Genes (10):
- CDKN2A (cyclin dependent kinase inhibitor 2A)
- DAPK1 (death associated protein kinase 1)
- DPP4 (dipeptidyl peptidase 4)
- HDAC1 (histone deacetylase 1)
- IAPP (islet amyloid polypeptide)
- KLRK1 (killer cell lectin like receptor K1)
- QSOX1 (quiescin sulfhydryl oxidase 1)
- TNFSF10 (TNF superfamily member 10)
- TP53 (tumor protein p53)
- TPM1 (tropomyosin 1)

Set: dap
death-associated protein. This gene encodes a basic, proline-rich, 15-kD protein. The protein acts as a positive mediator of programmed cell death that is induced by interferon-gamma. Alternatively spliced transcript variants encoding distinct isoforms have been found for this gene. [provided by RefSeq, May 2014] (NCBI Entrez Gene Database, 1611)
